Transcription factor: Ogt (O-linked N-acetylglucosamine (GlcNAc) transferase (UDP-N-acetylglucosamine:polypeptide-N-acetylglucosaminyl transferase))
Species: Mus musculus
Database: TransmiR v3, ChIP-seq

Level 1: binding at a predicted promoter (2):
mmu-mir-101c, mmu-mir-6236
